Gene list: Peripheral Axonal Neuropathy
Species: Homo sapiens
Database: Harmonizome dataset DisGeNET Gene-Disease Associations
Link: https://www.disgenet.org/browser/0/1/0/C1263857
Set type: disease
Association: gene-disease associations curated from genetic association studies
Measurement: genetic association by data aggregation from genome-wide association and other genetic association studies

Genes (93):
- AARS1 (alanyl-tRNA synthetase 1)
- ABCA1 (ATP binding cassette subfamily A member 1)
- ABCC8 (ATP binding cassette subfamily C member 8)
- AFG3L2 (AFG3 like matrix AAA peptidase subunit 2)
- ALDH18A1 (aldehyde dehydrogenase 18 family member A1)
- ALS2 (alsin Rho guanine nucleotide exchange factor ALS2)
- AMPD2 (adenosine monophosphate deaminase 2)
- ASCC1 (activating signal cointegrator 1 complex subunit 1)
- ATAD3A (ATPase family AAA domain containing 3A)
- ATL1 (atlastin GTPase 1)
- ATXN3 (ataxin 3)
- BIN1 (bridging integrator 1)
- CCT5 (chaperonin containing TCP1 subunit 5)
- COA7 (cytochrome c oxidase assembly factor 7)
- COASY (Coenzyme A synthase)
- CYP2U1 (cytochrome P450 family 2 subfamily U member 1)
- DARS2 (aspartyl-tRNA synthetase 2, mitochondrial)
- DCAF8 (DDB1 and CUL4 associated factor 8)
- DGUOK (deoxyguanosine kinase)
- DNM2 (dynamin 2)
- FBLN5 (fibulin 5)
- FLRT1 (fibronectin leucine rich transmembrane protein 1)
- GBA2 (glucosylceramidase beta 2)
- GBE1 (1,4-alpha-glucan branching enzyme 1)
- GCK (glucokinase)
- GDAP1 (ganglioside induced differentiation associated protein 1)
- GLE1 (GLE1 RNA export mediator)
- HADHB (hydroxyacyl-CoA dehydrogenase trifunctional multienzyme complex subunit beta)
- HARS1 (histidyl-tRNA synthetase 1)
- HARS2 (histidyl-tRNA synthetase 2, mitochondrial)
- HINT1 (histidine triad nucleotide binding protein 1)
- HSPB1 (heat shock protein family B (small) member 1)
- HSPB8 (heat shock protein family B (small) member 8)
- IBA57 (iron-sulfur cluster assembly factor IBA57)
- IFRD1 (interferon related developmental regulator 1)
- INS (insulin)
- KCNJ11 (potassium inwardly rectifying channel subfamily J member 11)
- KIF1A (kinesin family member 1A)
- KIF1B (kinesin family member 1B)
- KIF5A (kinesin family member 5A)
- KLC2 (kinesin light chain 2)
- KLHL9 (kelch like family member 9)
- KRAS (KRas proto-oncogene, GTPase)
- LMNA (lamin A/C)
- MAD2L1BP (MAD2L1 binding protein)
- MARS1 (methionyl-tRNA synthetase 1)
- MCM3AP (minichromosome maintenance complex component 3 associated protein)
- MED25 (mediator complex subunit 25)
- MFN2 (mitofusin 2)
- MICU1 (mitochondrial calcium uptake 1)
- MME (membrane metalloendopeptidase)
- MPV17 (mitochondrial inner membrane protein MPV17)
- MPZ (myelin protein zero)
- MT-ATP6 (mitochondrially encoded ATP synthase 6)
- MTMR14 (myotubularin related protein 14)
- MTRFR (mitochondrial translation release factor in rescue)
- MYF6 (myogenic factor 6)
- NAGA (alpha-N-acetylgalactosaminidase)
- NDUFA9 (NADH:ubiquinone oxidoreductase subunit A9)
- NEFH (neurofilament heavy chain)
- NEFL (neurofilament light chain)
- OPA1 (OPA1 mitochondrial dynamin like GTPase)
- PDX1 (pancreatic and duodenal homeobox 1)
- PLP1 (proteolipid protein 1)
- PNPLA6 (patatin like domain 6, lysophospholipase)
- POLG (DNA polymerase gamma, catalytic subunit)
- POLG2 (DNA polymerase gamma 2, accessory subunit)
- RAB3GAP1 (RAB3 GTPase activating protein catalytic subunit 1)
- RETREG1 (reticulophagy regulator 1)
- RRM2B (ribonucleotide reductase regulatory TP53 inducible subunit M2B)
- RYR1 (ryanodine receptor 1)
- SERPING1 (serpin family G member 1)
- SETX (senataxin)
- SH3TC2 (SH3 domain and tetratricopeptide repeats 2)
- SLC12A6 (solute carrier family 12 member 6)
- SLC25A19 (solute carrier family 25 member 19)
- SLC25A4 (solute carrier family 25 member 4)
- SPG11 (SPG11 vesicle trafficking associated, spatacsin)
- SPG7 (SPG7 matrix AAA peptidase subunit, paraplegin)
- STAT3 (signal transducer and activator of transcription 3)
- SYNE1 (spectrin repeat containing nuclear envelope protein 1)
- TBCE (tubulin folding cofactor E)
- TDP1 (tyrosyl-DNA phosphodiesterase 1)
- TRIM2 (tripartite motif containing 2)
- TRIP4 (thyroid hormone receptor interactor 4)
- TRPV4 (transient receptor potential cation channel subfamily V member 4)
- TTR (transthyretin)
- TUBB3 (tubulin beta 3 class III)
- TWNK (twinkle mtDNA helicase)
- TYMP (thymidine phosphorylase)
- VPS13D (vacuolar protein sorting 13 homolog D)
- WFS1 (wolframin ER transmembrane glycoprotein)
- ZFYVE26 (zinc finger FYVE-type containing 26)
